Organism: Sus scrofa
Source: Gene Ontology annotations
Aspect: biological process
Evidence codes: IBA biological aspect of ancestor; IEA electronic annotation

Genes annotated directly (5):
- HPX (hemopexin): involved in, IEA
- PGRMC2 (progesterone receptor membrane component 2): involved in, IEA
- SLC48A1 (solute carrier family 48 member 1): involved in, IEA; IBA
- SLC46A1 (solute carrier family 46 member 1): involved in, IEA
- ABCB6 (ATP binding cassette subfamily B member 6): involved in, IBA; IEA

Further genes annotated to more specific terms (3):
- ABCC5 (ATP binding cassette subfamily C member 5)
- FLVCR1
- FLVCR2

GO term: heme transport
The directed movement of heme, any compound of iron complexed in a porphyrin (tetrapyrrole) ring, into, out of or within a cell, or between cells, by means of some agent such as a transporter or pore.
Identifier: GO:0015886
Synonyms: haem transport
Parent terms: is a nitrogen compound transport; is a iron coordination entity transport
Child terms with annotated genes: heme transmembrane transport (2); heme export (2)
